Angiotensin II receptor type-2 (AGTR2)
Therapeutic Target Database, successful target

Gene: AGTR2
Synonyms: Type-2 angiotensin II receptor; Angiotensin II type-2 receptor; Angiotensin II receptor 2; AT2
Class: GPCR rhodopsin
Function: Cooperates with MTUS1 to inhibit ERK2 activation and cell proliferation. Receptor for angiotensin II.

Drugs by highest clinical status
Approved: ANGIOTENSIN II (inhibitor); SARALASIN (inhibitor)
Phase 2: EMA-401 (antagonist)
Phase 1: MP-157 (agonist)
Patented: PMID25416646-Compound-Figure5-E (agonist); Phenylpyridine derivative 3 (agonist); 1-(biphenyl-4-yl-methyl)-1H-imidazole derivative 1 (agonist)
Discontinued in Phase 2: Fonsartan (modulator); L-158282 (inhibitor)
Discontinued in Phase 1: TAK-591 (antagonist)
Terminated: SC-51895 (inhibitor); L-162234 (inhibitor); PD-123319 (inhibitor); SC-50560 (inhibitor); L-159689 (inhibitor); L-158809 (inhibitor)
Investigative: Sar-Arg-Val-Tyr-Ile-His-Pro-Ile (inhibitor); [125I]CGP42112 (agonist); PD123177 (antagonist); PMID22802221C21 (agonist); Sar-Arg-Val-Tyr-Ile-His-Pro-Ala (inhibitor); SC-55634 (inhibitor); SC-52892 (inhibitor); Sar-Arg-Val-Tyr-Ile-His-Pro-Phe-OH (inhibitor); L-159093 (inhibitor); L-162313 (inhibitor); angiotensin III (agonist)
